Trna dihydrouridine synthases (DUS)
Drosophila melanogaster, FlyBase gene groups

Identifier: FBgg0001019
Parent terms: subgroup of Ch-ch oxidoreductases, nad or nadp as acceptor (OXRCHCHNAD)

Members (4):
Dus1, Dus2, Dus3, Dus4
